# cyclin-dependent protein serine/threonine kinase inhibitor activity

Organism: Mus musculus
Source: Gene Ontology annotations
Aspect: molecular function
Evidence codes: IBA biological aspect of ancestor; IDA direct assay; IEA electronic annotation; IMP mutant phenotype; ISO sequence orthology; ISS sequence or structural similarity

Binds to and stops, prevents or reduces the activity of a cyclin-dependent protein serine/threonine kinase.

Genes annotated directly (13):
- Hexim2 (hexamethylene bis-acetamide inducible 2): enables, IEA; IBA; ISO
- Inca1 (inhibitor of CDK, cyclin A1 interacting protein 1): enables, ISO; IBA; IEA
- Ankrd42 (ankyrin repeat domain 42): enables, IBA
- Cdkn1c (cyclin dependent kinase inhibitor 1C): enables, IEA; IBA; ISO
- Hexim1 (hexamethylene bis-acetamide inducible 1): enables, IEA; ISS; IBA; ISO
- Cdkn1b (cyclin dependent kinase inhibitor 1B): enables, IDA PMID:12130539; IDA PMID:8033213; IEA; IBA; 1 more
- Cdkn2d (cyclin dependent kinase inhibitor 2D): enables, IEA; ISO
- Casp3 (caspase 3): enables, IMP PMID:12970760
- Cdkn1a (cyclin dependent kinase inhibitor 1A): enables, IDA PMID:12130539; IEA; ISO
- Cdkn2b (cyclin dependent kinase inhibitor 2B): enables, IBA; IEA; ISO
- Kat2b (K(lysine) acetyltransferase 2B): enables, IDA PMID:19773423
- Cdkn2a (cyclin dependent kinase inhibitor 2A): enables, IDA PMID:12130539; IDA PMID:7651726; ISO; ISO PMID:7739547; 1 more
- Cdkn2c (cyclin dependent kinase inhibitor 2C): enables, IDA PMID:7739547; IEA; ISO

Identifier: GO:0004861
Synonyms: cyclin dependent protein kinase inhibitor activity
Parent terms: is a cyclin-dependent protein serine/threonine kinase regulator activity; is a protein serine/threonine kinase inhibitor activity
